Organism: Candidozyma auris
Source: Gene Ontology annotations
Aspect: biological process
Evidence codes: IEA electronic annotation

Genes annotated directly: acts upstream of or within, IEA (4):
B9J08_004323, CJI97_004798, B9J08_001879, B9J08_001623

Further genes annotated to more specific terms (3):
B9J08_000942 B9J08_003485 B9J08_003890

GO term: tRNA methylation
The posttranscriptional addition of methyl groups to specific residues in a tRNA molecule.
Identifier: GO:0030488
Parent terms: is a RNA methylation; is a tRNA modification
Child terms with annotated genes: tRNA N1-guanine methylation (1); tRNA N2-guanine methylation (1); tRNA C3-cytosine methylation (1)
